Organism: Homo sapiens
Source: Harmonizome dataset GO Cellular Component Annotations
Set type: cellular component
Association: gene-cellular component associations from curated gene annotations
Measurement: association by literature curation

Genes (7):
EIF3A, EIF3B, EIF3D, EIF3F, EIF3H, EIF3I, EIF3M

Set: eukaryotic translation initiation factor 3 complex, eif3m
An eukaryotic translation initiation factor 3 complex that contains the PCI-domain protein eIF3m. (Gene Ontology, GO_0071541)
Link: http://amigo.geneontology.org/amigo/term/GO:0071541
